# renal cell carcinoma

Organism: Mus musculus
Source: miEAA, MNDR mature

microRNAs (2):
- mmu-miR-146a-5p
- mmu-miR-145a-5p
